Organism: Homo sapiens
Source: miEAA, miRTarBase mature

microRNAs (1):
- hsa-miR-16-5p

microRNA set: LYPD2
